SNRNP70
Homo sapiens, Harmonizome dataset Pathway Commons Protein-Protein Interactions

small nuclear ribonucleoprotein 70kDa (U1).  (NCBI Entrez Gene Database, 6625)

Link: http://www.ncbi.nlm.nih.gov/gene/6625
Set type: interacting protein
Association: protein-protein associations from low-throughput or high-throughput protein-protein interaction data
Measurement: association by data aggregation

Genes (2018):
GEMIN6, GULP1, MACROD1, SERPINB4, CFL1, TICAM2, CCT3, BMS1, KRT13, CARM1, GNAI3, ALDOA, CAT, ATP5ME, ATG4B, NELFCD, MAMDC2, EIF4B, BLM, PIP4K2A, CTPS1, ATP6V1B2, MBD3, MTA2, GYG1,
ACTN4, TRA2A, RPS2, EXOSC4, PHGDH, SDHB, NAPG, CAPN1, MTPN, AGFG1, DNAJA1, PAK1, STMN1, EZR, PRPF31, FLG2, APEX1, MATR3, YWHAG, SRPK2, VAPA, LCP1, CCT7, UCK2, RAC2,
TEX10, EEF1A2, ATP5F1D, ZC3H15, PRKAG1, PDCD6, UTP3, USP9X, CORO1B, HSPA4L, RANBP1, PRKAA1, PTBP3, HSPA1L, EIF2D, CYP2C8, GRPEL1, NUP37, F7, SRP9, NEDD4, SMC3, AURKB, STOM, EIF3M,
RTRAF, DDX39A, NCAPD3, USP15, GTPBP4, CACYBP, RPS27, CCDC9, UNC80, LMO7, TRRAP, TSR1, METTL1, PHB2, PPP1CC, FBL, SCAF1, TUBG1, DDX18, UPF2, GABARAPL2, IARS1, IRGQ, LLPH, HYOU1,
LENG9, DBN1, EPDR1, SMAD3, GLUD1, SMC2, KCTD12, CDYL, SUB1, RPL27A, DMAP1, HSPA4, NRF1, ESYT1, EED, TRIM25, CCT4, SRSF3, CBX3, MAPRE1, LRWD1, DLAT, HMGA1, POLR3E, RPS25,
GEMIN7, COPB1, RAB7A, PRP4K, SDCBP, TPR, DDX50, HDAC1, NUDT1, BCKDHA, EIF2AK2, NOP14, KRT35, TPX2, TRAP1, DOK1, MCM5, MRPS18C, HMGB1, CCT6A, SNW1, HUWE1, ACP1, UBR5, SAMHD1,
SARS1, PHB1, IGKV1-5, HCFC1, SKP1, SMAD9, POLR1C, ORC2, MLH1, KRT71, NAP1L1, H2BC21, GP1BB, RREB1, EIF3A, EXOC2, MRPS28, RACGAP1, IMPDH2, PSMA2, SRSF12, H2AJ, TRA2B, DYNLL1, RCN2,
PEG10, CPSF6, FAR1, PGK1, RPS28, PSMA4, PARP4, LDHB, HSPA1B, ABT1, YBEY, UBE2Q1, SENP3, SMARCA4, RFX1, LSM14A, BUD23, ANXA1, RASGRF1, WDR36, USP7, C19orf53, RPL35A, SNAP29, TYMS,
G3BP2, FUBP1, SNRPD3, CTCF, SF3B2, MYH10, GOLGB1, GEMIN2, ATG16L1, EHMT1, PUS1, EIF3CL, NF1, ILK, TRIM11, EIF3G, CPSF2, THAP1, AHCY, KRT1, APBB1IP, PLK1, RPL19, GPKOW, AZGP1,
SART1, TMEM214, SUPT5H, HSP90B1, H1-10, PPIH, SLC3A2, AK2, SMARCA2, GRB2, COMT, SRSF7, LSM7, DIAPH3, GOLGA7, HSPA6, ATP5F1C, RPLP2, HSDL2, POLE, SFPQ, RRP12, PPFIA1, LSM3, RCOR2,
FLOT2, NUCLEOLIN, LYPLA2, ANK2, ERAL1, NQO1, RPSA, YEATS4, U2AF2, HSPB1, RBM22, PPP2R2B, SAP18, ATP6V1G2, CSNK2A2, PNO1, SSBP1, ARSF, CYCS, GSPT1, UBR4, FTSJ3, NME1, SNRPB, BCAS2,
NOP9, POLDIP3, TUBB, TKT, SRPRA, DDX27, DRG1, SET, NIPSNAP2, SNX3, ANKHD1, TMED1, HADHA, PSTPIP2, PI4KA, MPP2, DHX30, SNRPC, POLR2I, PSMD13, SEC24B, MCM3, GSTK1, CLP1, FYTTD1,
SQSTM1, ENO1, GNAS, NARS2, HMG20B, DROSHA, STAT5B, ZCCHC3, LRP1, PDLIM5, CCNT1, KRT4, EWSR1, THBS1, PPIG, GPATCH4, RPL18, FUBP3, EIF3B, RPL13, FAM91A1, SERBP1, NOC2L, DDX5, PPP1R10,
BID, EMD, TMOD3, H2BC15, CAPRIN1, SRSF6, CDSN, TIAL1, UBAP2L, NOC3L, CHCHD2, DNTTIP1, DYNC1LI1, EIF4G1, TRMT6, TARDBP, BROX, STRAP, PFDN2, NCAPG, NOM1, TFPI, LAS1L, HNRNPCL1, MOGS,
ACTN1, MIF, WDR5, POLR2H, MRPS22, NCAPD2, MRPL11, MAP2K2, DDX3X, CELF1, SCAP, PICALM, VSIG8, MRPS35, SRSF9, ARFIP1, WWP2, TUFM, COPG1, YES1, PGGT1B, RPS24, ETV6, FLNC, COPG2,
USP34, MPP1, PRPF3, HSPA12A, SKIC8, RPS3, RPS9, MACF1, TUBGCP3, LYPLA1, TARS1, TARS2, PMVK, SHMT2, ARFGEF2, PPIL1, SRI, CBL, VARS1, ZW10, EEF1E1, MAGT1, ARF6, ZFP91, LYAR,
TUBGCP4, SRSF5, TP53, RAB15, CSNK1A1, MAGOHB, ARPC4, SKIL, KDM1A, TUBA4A, LRRC15, RPS17, ASF1A, SPTBN1, RAB10, ACO2, DHRS2, THOC2, ZNF787, CCDC137, EEFSEC, GTF3C4, ALDOC, HMGB2, BCL2L2-PABPN1,
KIF2A, HNRNPC, CLTA, RSU1, MORF4L1, BARD1, HBE1, HNRNPAB, POLDIP2, LRRC40, RAP1B, USO1, DOCK5, NOA1, HNRNPF, LGALS3BP, NBN, PGAM2, KIDINS220, DAP3, APOBEC3B, BCL11A, SMAD2, PRMT1, NDUFS3,
PRPF6, GTF2B, PSMC1, RPL10A, MIDEAS, MRPS23, CHMP4B, KRT2, RPL7A, PGD, HSD17B4, LIMS1, COA6, APRT, MRPS26, SRSF4, RTCA, UFL1, VPS35, PPA1, SCAF11, NUP210, DOCK8, RBBP5, TGM2,
RRP15, FEN1, EFTUD2, ALDH18A1, CCAR1, RNPS1, ZC3HAV1L, AP1B1, GMPS, BABAM1, IGF2R, NEK9, ERCC6L, RPS12, BCL11B, CLINT1, MTFMT, NR2F6, SAP130, NACA, SMARCA5, POP4, SON, PBXIP1, SMARCD1,
PSMD3, ALDH3A2, GCN1, ATP5F1B, POLR3C, OBSL1, EIF3I, ANXA11, RFX5, STRBP, MTDH, RNF17, WDR11, HNRNPA0, IDI1, ALDH2, EBNA1BP2, VCP, NOP56, MRPL41, PRH2, SKIC3, POLR1A, RAP2B, RPS6,
H3-4, SNRPG, SRSF8, SPATS2L, PDHB, EIF4A2, PA2G4, CLIC1, MRPL12, ERCC1, TUBA1B, POLR1G, PYGL, SND1, RSL1D1, ARRB1, KRT77, ITSN2, RAB11FIP5, KRT14, EIF5A, HIP1, RAN, LGMN, SERPINB13,
FLCN, GTF3C2, SMCHD1, EIF2S2, CPSF4, ATAD3A, BTRC, DSG4, RNMT, SLTM, PTPN11, PIP, TXN, KRT78, SLIRP, RIF1, RPL23, HSPD1, ALMS1, KPNB1, C8orf33, TFG, PSMC6, SMAD4, CDC16,
CDC20, UTP18, UBQLN1, TOP2A, BAG6, AIMP1, TXNDC5, CHCHD1, CRKL, KPNA2, SDAD1, KIF4A, PUM3, HACD3, APP, PAICS, CHMP2A, VCAM1, USP39, DGAT2L7P, MOV10, MCM4, SMAD1, NOP10, MARK2,
CDC40, EIF3D, S100A16, EXOSC10, RBM7, YBX1, GATAD2A, RPS20, EIF4H, TUBB3, CKB, TMEM160, SRM, SNRNP40, RPL29, RPL36, KRT80, HAUS7, PRDX4, POP5, FERMT1, GRB7, RPL26, GPS2, MDN1,
IQGAP1, VPS26A, GTPBP10, WDR62, GUCY2F, RAD18, SRRM1, ACTBL2, KRT24, NUP155, HNRNPDL, ADAMTSL4, EZH2, CDC42, TOP1, CUL4A, SLC1A3, RBM27, FNIP1, DCUN1D1, SMN2, RPS23, NOC4L, NUDT16L1, WBP2,
GTF3C3, SNAPC4, EIF3C, BCL7C, CNOT3, KNL1, CHLSN, VTN, KARS1, FAM151B, TMPO, CSDE1, RFC2, NOLC1, MRPS27, MDH2, WRNIP1, SEC23B, AKAP8, PNPLA6, HARS1, BRD4, PDCD6IP, MRPL13, RPL5,
RPS4X, SMC4, NAA38, TNFAIP2, CDK1, AGBL1, PPT1, LARP4, PCCA, SRRT, TCP1, LRBA, UBA52, TPM3, PABPC4, SSR4, CLIC5, ARF5, PFKL, LSM6, ANXA4, RPL12, RBM4, SRSF2, GEMIN8,
POLRMT, SLC25A4, USP24, EIF3F, PSMA7, FHOD1, KRR1, CALML5, CNP, EHD4, SEPTIN7, RECQL, H1-5, NCOA7, DNAJC7, U2AF1, CORO1C, SMARCC2, DSC2, ANXA7, NSUN5, VIM, CKAP5, FIP1L1, POP1,
CHD1L, NONO, HAT1, PGAM5, UBE2S, HSPA8, AHSA1, PSMA6, H2BC12L, DDRGK1, PTGES3, CNOT1, HS2ST1, C18orf32, FASN, EPS8L2, NDUFA2, UNC45A, KRT16, MRPL43, LARP1B, MACROH2A1, HNRNPL, AGO1, SNRPD2,
CLIC2, ARID5B, EIF3K, DNAJC10, DNM1L, DLD, PSMA5, AP2A1, PPP1CB, SRPK1, DPY30, WDFY3, DDX23, SRP68, EXOC5, PYCR1, POF1B, EIF6, RPL10, MRPS18B, HDLBP, RPL4, EIF3H, TLN1, YARS1,
H1-1, SCAF8, EIF3L, FDFT1, TUT4, BAG2, CAND1, POLR3A, PAXIP1, BLVRB, SAR1B, AIFM1, LSM11, EPB41, EXOC3, UMPS, ASPH, ACTC1, SYMPK, NARS1, H1-3, PSMG1, LIN28A, HBG1, CTSA,
SLC2A1, RNH1, CDK2AP1, CHTF18, CALR, LARP1, SMARCAD1, HNRNPUL2, NASP, HSPA7, KANK2, CUL3, CAPG, PCF11, AFG2B, STAT3, ARHGEF1, CBS, MRPL40, EPB41L3, NCBP1, ATG3, TMED9, DDX24, SAR1A,
SEC61B, DHX9, HP1BP3, ELP1, NOP16, TAF9, RO60, PDLIM7, CUL2, STAU1, EIF5, RPL6, CANX, PDCD5, ANLN, TUBB2A, XRCC5, HNRNPA3, CDC23, JUP, IFIT1B, RAB35, CWF19L1, ANP32A, KIF21A,
RBM14, GABARAP, COPE, UBC, ARF1, SF3B1, SEC24A, RPS15A, PSMB1, DPF2, RPL10L, PAFAH1B3, RPS11, WDR77, SMARCE1, PEBP1, S100A8, IFIT3, SUPT16H, BOLA2, EIF2S1, NMT1, CLPB, ABCF1, STXBP3,
UBL4A, VPS51, PRPF4, HSP90AA2P, UBE2NL, THOC6, HBZ, ANP32B, QKI, FAU, MRPS34, MED1, DUS3L, PSMD1, MYL12A, SNX12, AP3B1, INTS6, MTA3, ATIC, KHSRP, NXF1, TFAM, TRMT112, UBE2N,
RALY, FERMT3, VRK1, DDX17, RPS4Y1, DLST, UBE2O, PABPC1, MAP7, MYH9, MRPS17, CHCHD3, PPM1G, PSMD2, MYL6, PSMC4, PUM1, EXOC1, BRD7, FTO, RPL18A, TUBA1A, IL7R, LGALS1, ZNF217,
NSUN2, MRE11, CLASP1, RPS16, QARS, EIF2S3, ATP5PD, EIF2B4, CSK, TRIM29, ASNS, TRAPPC3, RANGAP1, POLR2A, DARS1, ESYT2, VPS33A, SRP19, ANKFY1, HSPA9, ZBTB7C, EDC4, RPF2, VPS28, PSMC3,
BYSL, GLA, ATP5PO, UHRF1, SUPT4H1, THOC1, GYS1, STAG2, H2BC11, NKRF, KRT8, RAB11B, PCMT1, TPM4, DNAH1, S100A9, PSMG2, GTF3C5, CMAS, PRKCI, RPS15, TANC2, KRT3, PLEC, ETF1,
CYP4Z2P, VPS36, RTCB, CIRBP, MSI2, INPPL1, QPCT, GDI2, TRMT61A, TJP2, HSP90AA1, ADNP, TWF1, STX4, CSNK2A1, ALDH9A1, EPRS1, PRKCB, UBL5, DAZAP1, WAPL, UBB, ACSM3, MRPS14, SNRPA,
VASP, TSG101, CNN3, KIF11, AKR1C1, VDAC2, CLNS1A, PPP1CA, SLC27A2, PSMD9, RPS3A, PABPN1, EEF2, KYAT3, HNRNPD, NCOR1, PFN1, ACTB, ACOT9, IGF2BP1, NEDD8, GTPBP1, TDRD5, PDXK, BTAF1,
GAR1, CPT1A, ENO2, CAPZB, ECT2, MRPS16, TF, TBC1D15, HADHB, COPS6, ANXA2, RCC1, RCC2, SUPV3L1, SEH1L, MELK, NHP2, TRIM45, SEC24C, EEF1D, CHEK1, SRSF11, MCM6, HARS2, DDX54,
ZNF326, PSMB3, RNF32-DT, SNRNP200, FNTA, GSTO1, UBN1, CPSF3, PPP3CB, RARS1, NCOR2, MRPS12, MTHFD1, SART3, IGF2BP2, EIF5B, H2BC13, MED12L, YLPM1, DBR1, BAG4, PSMB5, MLKL, CAPNS1, PPIA,
RAVER1, SYK, MIER1, CCDC124, CHD4, NAP1L4, S100A10, TRUB1, IGHG2, FARSB, CLTC, SSRP1, ZC3HC1, PTRH2, H2AC1, LAD1, GTF2I, MEMO1, RPS19, LONP1, FANCI, SYNCRIP, CHD7, RBM17, PCM1,
ZYX, SCRIB, STAB1, AKR7A2, NIPBL, CSTB, MYO18A, IFIT1, RPL13A, KPNA1, PPID, PTBP1, SNRPD1, PECR, CSE1L, ARL2, KRT5, GSTP1, RBM15, ILF2, SLK, DEPDC7, HPSE, MPHOSPH10, RPL26L1,
RBM34, CLASRP, PLOD1, RCBTB1, RBMXL2, ATRX, CTSH, C1orf35, NTPCR, USP11, TTK, EIF3E, DDX47, RPS18, COLGALT1, PLCD3, LGALS7B, GSDME, RUVBL1, GANAB, EEF1A1, LARP4B, KEAP1, MTA1, GNA14,
EPN1, FLNB, SEC31B, DDX19A, ARGLU1, UBE2M, PRKDC, HK2, RPL37, EXOC4, PSMC2, TRIP13, GARS1, IFIT2, PTCD3, RARS2, NDUFV2, ZCCHC8, DTYMK, XRCC6, TUBA3E, ORC3, PARVA, RPTN, INTS1,
NQO2, GPC4, SNRPA1, COL17A1, FXR1, CHD8, SF3A2, RAE1, PFKM, LIN7A, DHCR24, DUT, IGHM, ECPAS, CPNE1, NDUFS1, FMR1, YBX3, LRRC59, MAP2K3, TNPO1, RBBP7, MRPS2, AP2B1, SNX2,
ANKRD17, HSPH1, PSMC5, G6PD, HNRNPH2, CNN2, ANAPC2, MED4, SHROOM3, ALYREF, VPS33B, RPS27L, SMAP2, TIMM50, EIF4E, DNAAF4, PRPF8, GABARAPL1, RBM3, GALE, RPL7, PRPS2, CPSF1, CNOT12, FARP1,
RAB5C, ATP5MG, ECH1, POLR3D, ACTA2, PBRM1, PARP1, UCHL5, PKP1, BAZ1A, IGF2BP3, RPL17, KRT31, WDR33, DCTN1, EIF5A2, RPS26, ATP5PB, AFDN, POLR2B, SNRPF, STBD1, SUGT1, EPS15L1, PTPN23,
YWHAQ, HIC2, BRMS1, CTTN, IMMT, TRIM28, CAVIN3, YY1, KRT9, G3BP1, LUC7L3, CHERP, TMC1, DDA1, SIN3A, NUP88, CKAP4, NUDC, AQR, ABCE1, SRP54, SNUPN, SERPINB3, INTS13, CCT2,
EEF1G, SMU1, RBM26, DECR1, ZC3HAV1, ANAPC7, ATP1A2, AP2S1, PDAP1, MVP, CD2AP, UBE2L3, HLA-B, KCNH2, MRPL48, ATP5F1A, SHOC2, THRAP3, ATR, RPS5, RPS21, MYC, CUL1, CAPZA1, PFN2,
HLTF, SEC23A, TK1, AKAP1, MAGED2, CEP63, TTC9C, CHTOP, RFC3, SRPK3, NAPA, MAGOH, EIF4G2, RPLP1, RANBP6, CDC73, THUMPD1, TFRC, MYL12B, NUP93, CDKN2AIP, HIP1R, LDLRAP1, DNAJC13, SRSF10,
RAB1A, PC, PRPF40A, UBA5, NFKB1, ERLIN2, DHX38, PRDX3, MRTO4, PSMD12, GALK1, USP48, ZNF510, HEXIM2, MRPS31, SERPINB2, GSK3B, DOCK1, HDAC2, ARHGEF2, ST13, MRM1, NIP7, DIAPH1, ACTL6A,
EXOSC6, KRT19, DNAJB1, PPIE, METTL13, CAP1, HPRT1, CDKL3, LMNA, RPS29, NUP188, MORF4L2, BUB3, WBP4, RACK1, WWP1, PCBP2, CDK2, ZC3H13, RPL35, MARS1, CAD, PRKRA, PSMA3, GNB1L,
DYNC1LI2, YTHDC2, DAB2, EXOSC2, KRT6C, PAK4, STIP1, DSG1, HSPA5, SYNE1, RBM39, NUP214, RELA, GRWD1, TOE1, EMSY, GNL3, RPL38, OLA1, RPL14, LIG3, PWP1, PRDX6, SEC31A, XPO6,
DDX56, TRIP12, MRPS6, NUSAP1, LANCL1, NSMAF, KRT85, MRPS7, SMARCB1, HNRNPUL1, MRPL19, KANSL1, NOP2, PURA, COASY, MYO15B, ELF2, FSCN1, RBM4B, ELAVL1, CTDP1, MYBBP1A, RANBP2, CUL4B, RBM28,
MCM7, FN1, H2AC7, RFC5, TLN2, DOCK2, TNRC6B, RPL23A, ARID4B, ITPK1, TPI1, CCT5, NBR1, SSB, RAB3GAP2, ACIN1, CWC15, RCOR1, TRMT1L, YTHDC1, LRRC47, PRPH, VAMP8, PYM1, TECR,
EIF4A3, NACC1, SRRM2, ARNT, P4HB, HELLS, ACADM, NFIC, ESD, IK, SREK1, NDUFA5, RRP1, CLTB, RPL34, TFB2M, SMC1A, MRPS15, PDIA3, GRSF1, DSP, RBBP4, PRPF39, MAD1L1, DDX19B,
SLC25A5, YWHAE, PAFAH1B2, GUF1, ACTR1A, GPC6, HNRNPK, WDR45B, PPP2CA, FAF1, LARS1, MRPS9, TCEAL1, CTNND1, SRPRB, CPSF7, CNBP, RPS6KA4, CSTF1, TOX4, ALB, C1QBP, PRKD2, TERF2, RPS7,
EHHADH, RBMX, OXSR1, RPL28, DDX55, ENAH, SNRPB2, RPL31, PKP3, RPS13, ME2, PSMB2, SCAF4, ACLY, EMG1, HNF4A, PCNA, KHDRBS1, PPP2R1B, CARD10, NRG1, AGL, KRT6A, AP2M1, MCCC2,
MAP4, H3-3A, BMP2K, TUBB4B, BUB1B, ALDH1B1, TENM3, PEG3, SNAP23, PSMD11, HEXIM1, KIF27, LAMA5, ARAP1, KRT17, PLS3, HBG2, COPS5, DCD, PIK3R2, PPM1D, PCNT, ADD3, DDX46, SRP72,
UTP14A, BZW1, TGM1, FLNA, PIN1, FASTKD2, SETX, RUVBL2, FKBP4, CRP, CCDC86, XRN2, ITGB1, NUP153, POFUT2, SMURF2, SRP14, AHNAK, ARF4, NFKB2, CLK2, IGHG1, SRSF1, RBM42, TCERG1,
DDOST, PDCD11, NELFA, EHD1, SF3B4, NELFE, SNRPE, SUMO2, GSE1, DHX36, PSMB6, RPL24, SCYL2, RBM19, AFG2A, TAGLN2, TJP1, ZC3H14, HBS1L, RPS6KB2, TBC1D2B, LSM12, ASCC3, SOX15, LUC7L2,
CCNB1, RXRB, CASC3, KIF2C, DDX20, SUZ12, ITGAV, COPA, XAB2, LRPPRC, CHD3, PRDX2, RNF130, ATXN2L, PDCD10, LSM1, TMEM109, RAC1, PIK3R4, HNRNPLL, CPNE3, PKM, HNRNPA2B1, MICU2, BUB1,
LSM2, DDX6, S100A11, ZMYM2, SIRT7, CSTF3, RPLP0, TAF15, STAG1, SDHA, NELFB, NIF3L1, BZW2, LUC7L, DHX16, PFKP, SLC25A6, MPO, DOK7, XPO1, H1-0, NUP205, ACTR2, TMED10, CTNNA1,
HMGB3, TRIM21, H2BC7, RNF2, FANCD2, HDIP1, NAT10, EXOSC9, HNRNPM, IMP3, MRPL15, MRPL18, RAB39A, COPB2, RNF11, PES1, AGO3, API5, TSR2, SSUH2, TTBK2, PAN2, DHX57, POLR2E, PRRC2C,
POLD1, U2SURP, ILF3, TSLIG3A, CDK9, CDC27, PSMA1, RPL30, VCL, APPL1, SNRPN, RING1, YWHAH, PNN, RPL36A, KMT2D, GATAD2B, CAVIN1, NR2C2, DDX21, IPO5, AAK1, SMAD5, ZC3H11A, TUBA1C,
GNL2, INTS3, ZC3H4, LLGL1, PRCC, APOE, ITGA4, PNP, ZFR, SNU13, RPL27, EXOSC5, PDHA1, HSP90AB1, DIMT1, RPA2, RDX, NSF, DIS3, ACAT1, H1-2, SEPTIN2, MCCC1, RPS10, TTLL12,
NDC80, NUDT21, TRMT2A, DDX39B, GART, ACTR3, FGFBP1, ACACA, HKDC1, RPL7L1, EPPK1, CRNKL1, KIFBP, HSPE1, MRPL17, CDK12, S100A7, RRP1B, PARVB, SUDS3, ITGA5, PRDX1, MICU1, RPL37A, PHF21A,
TALDO1, SF3A1, PUF60, MAGEE2, KRT82, DDX1, GEMIN4, RPS14, H4C6, RBM45, GFAP, ARID1A, SLC25A3, PYCR3, AAMP, PCBP1, HNRNPH1, SNRNP27, TIA1, ROCK2, IST1, CSTA, MARCKS, KBTBD6, COPS3,
PCBD1, RAD50, NOP58, HIRA, DCTN2, RAD21, KRT10, SEC22B, CSNK2B, GSN, SMAD6, DES, GEMIN5, NDUFA9, EIF4EBP3, SFN, SF3A3, IPO4, RPS8, TGM3, RAB33B, BRD2, KRT18, HSPG2, RBM10,
BRD8, HNRNPU, ESF1, SUMO1, NECAP2, KRT33B, EXOSC3, CRYBG1, RPL8, MAP1B, LASP1, CCT8, RCOR3, AMPD1, PRKCZ, TEFM, INTS12, ATG7, RPL15, ABCF3, PAIP2, DNMT1, DCAF1, WDR18, ANAPC1,
ACOT13, IPO9, DHX8, PRPF38B, HBA2, SLC25A1, IPO7, RBM8A, AARS1, ARCN1, TOMM34, ERH, SPEN, NUP107, POLR2C, CNOT10, H2AZ2, ITCH, PACS1, CDC5L, TSN, TSLIG3B, HNRNPA1, STK24, RPL21,
SHC1, MAP2K4, PDIA6, HEATR1, EIF4A1, HNRNPH3, MBD2, WIZ, CUL5, GPI, AIMP2, YAE1, TMED2, AP2A2, KGD4, DIDO1, DKC1, LDHA, PPP2R1A, NUF2, NIBAN2, POGZ, RPL3, EXOSC1, SEPTIN9,
CTSD, HTATSF1, SF3B5, MTREX, VARS2, LMNB1, DHX15, VDAC1, GTF3C1, DNM2, PUM2, MAP4K4, CWC22, MSH6, SIPA1, AURKA, SHBG, MSH2, RFC1, YWHAZ, MSN, NIPSNAP1, DDB1, RPN1, NAA15,
EPB41L1, RPL11, PYCR2, EPS15, VHL, PRPF19, DNAJC9, SPTAN1, ACOX1, XPO5, APOBEC3C, GLRX3, INTS8, RPL32, HMG20A, TXN2, H1-4, RPP38, IFI16, UPF1, YTHDF2, ERLIN1, ZNF638, MRPL9, NOP53,
RPA1, RPL22, RBM12, SMARCC1, CELF2, TUBB6, PELP1, RIOK1, UTP23, ARPC3, PRMT5, SERPINH1, ARG1, PLOD3, ASF1B, SEPTIN11, RRS1, KTI12, TUBB1, TUBGCP2, MCM2, PHF5A, RBBP6, BCLAF1, USP10,
KRT6B, DYNC1H1, STON2, GTF2E1, ATM, LETM2, KRT76, PUS7, GNB1, SF3B3, TAF5L, PSPC1, CBR3, LRRC1, CDK3, NCAPH, EML4, COXFA4, CSNK1A1L, SFI1, CLTCL1, FUS, GM2A, NME2, MAP2K7,
MYL4, GNB3, KRT75, NR2F2, FAM120A, TAF12, MED16, MGME1, MED12, NPM1, AGO2, PTBP2, TAF1, RPP30, EXOC7, YWHAB, PKN2, SGPL1, PCCB, GAPDH, TAOK1, TBL1XR1, ZRANB2, SF1, EEF1B2,
RFC4, PLRG1, PSME3, POLR2D, VTA1, DDX28, H2AC4, HSD17B10, MBNL1, DDX41, BRIX1, TMED7, PELO, HNRNPR, FLOT1, GMPPA, CDK4, DDX42
